TP53-23651856-MEF-MOUSE
Mus musculus (genes given as human orthologs), Harmonizome dataset ChEA Transcription Factor Binding Site Profiles

Study: PMID:23651856
Set type: transcription factor binding site profile
Association: gene-transcription factor binding site profile associations from low-throughput or high-throughput transcription factor functional studies
Measurement: association by data aggregation

Genes (3032):
ANXA5, TRPM1, CSNK1E, LRCH3, MYH7, NKX3-1, ALG8, BEST2, SNX30, DLX1, AKT1, MVP, SIK3, RLN3, COL27A1, PTPRD, OSTM1, HEPACAM, MB21D2, TPP1, PRNP, LLGL2, CPSF1, SULF2, MSRB1,
PSMG3, RBPMS, MAN2A2, DOCK6, GALNT6, NPC1L1, PPP2R2C, LAMA5, ANO6, CLRN3, GOLGA5, GET1, COL12A1, CCNC, ANAPC11, ADCY6, PPM1H, ROBO3, ANKFY1, MBD2, ADCK1, R3HDML, TRAF3, PCDHGC3, KIF13B,
VAC14, LEMD1, CGREF1, RHBDF2, AFAP1L2, PAGR1, NFAT5, ZNF248, NCKAP5L, AP4M1, DOCK9, SLC25A45, ELK3, MRPS28, PHLDB2, CHD6, SP6, TRIM11, PDSS2, SNORD96A, SYT12, MARCKSL1, NDUFAF2, GALR2, AZIN2,
TTC9, TAOK3, AFMID, H2BC7, SLIT1, TOP3B, SMOX, DOP1B, KLF6, MCM3AP, PTGDR2, NLRC3, TMEM132C, MPP7, CAMK1D, ZNF213, FKBP10, SCUBE1, CCP110, MICALL2, APBB2, PDGFB, PRSS36, PFDN6, SPI1,
FOXN4, FUT4, PPM1F, STX18, FOXL1, PDE7A, MIR7-2, CEP126, FHL3, PIGH, MINDY4, HGS, P2RX6, ROBO4, ATP2B2, OXLD1, KANSL1, FAM185A, FAM170B, CACNA1C, MPP1, VWCE, GKAP1, COL8A1, CALY,
FOXN2, ANKRD11, WDR18, ISY1, RNF10, RBM43, ZC3H11A, MIR212, PARP11, RAB37, ARMC8, TAF6, DIAPH3, RIIAD1, NTSR2, SETD2, MSN, VPS36, MRPL39, CCR4, ACAP1, DNAJB12, MACROD2, ZSCAN25, KCTD8,
SPTY2D1, H3C11, LZIC, ARHGAP19, ARHGEF39, TSC2, RAB2B, RNASE4, PTPN21, IPO9, NMU, MAP3K6, PPP1R13L, CMKLR2, CDC42SE2, SMYD3, SACK1E, ASCC1, PGPEP1, VCAM1, GNA14, TGFBR2, CDK5RAP1, HOATZ, JADE1,
UNK, PRR7, SMOC2, CAD, SH3GLB2, BRINP2, FAM43A, SSR2, CHIT1, INPP4B, ZC3H10, OTULINL, ERC2, CAMK2B, PTK7, PSRC1, CHD9, TEAD1, DEFB128, MIR129-1, IL7, GSR, ALKBH1, CISD3, SPPL2A,
DGKI, LHFPL6, MAP3K7, ADAT2, SLCO3A1, CEP170B, PPM1A, NRP1, CCN1, MROH9, DLGAP2, TMEM273, TTC19, EHD1, ARHGAP27, SAMD5, RNF125, AQP5, COA7, CFAP68, PRR5, MCMBP, PSMC3, CBR4, DNAJC18,
YME1L1, RPS27L, PLD3, CAMLG, TMEM198, SLC28A1, GBGT1, FAABTP, ARMC9, RNF181, EMD, SIPA1L3, FAT2, HK1, SNORD95, NCS1, SLIT3, KLC4, NEDD4L, PIWIL4, UBE2E2, EYA3, PLD1, SCN2B, C1QL3,
FABP5, TMEM63B, MIR219A1, CRB1, PLA2R1, TMEM167B, BACC1, STX11, MIRLET7E, PTK2B, SLC20A2, BEGAIN, SH3BGRL2, BAIAP2, EEIG1, PID1, GTF3C3, SLC39A4, MRPL45, ST6GALNAC6, TSEN54, LPP, MED10, NINL, BAG3,
TOM1L2, ASPH, NCOA5, MIR615, KIF5C, TMCC3, PCDHGB6, GARIN5B, PARD3B, LTB4R, SLC14A2, PPM1D, KALRN, ZNF3, PLIN3, ISYNA1, CHD2, POLR2L, SCO1, PCBP4, PSD3, NTRK2, SLC12A4, B3GNT1, TPD52,
COMMD9, UNC13D, ADAMTS13, CARD6, RPL41, SDC1, ERBB4, PRSS38, NKAIN1, ALDH3B1, RCAN1, ANKRD10, ZNF365, DNAH11, NUDCD2, CSGALNACT1, LRRC28, CPNE2, H4C14, CACNA1D, DDAH2, NDST1, FAM124B, KAZN, CFAP70,
TRIM44, SASH1, CDKL1, ELOVL1, CTBP2, ANTKMT, MIAT, ATXN7L1, SVOP, CCDC137, TLR5, TP53, DNAJA3, RSPO3, VMAC, CPEB2, NSUN6, GALNT7, CXCL17, MIR106B, C2orf42, WNT8A, COL4A6, PLOD2, GRIK3,
MBTD1, SRGAP2, GET3, PIGV, CA2, TBC1D2, SESN1, KASH5, MARK3, GJC2, KCNJ5, ALG14, SPOCK1, CD81, CEP85, SYF2, DDI2, RABGAP1L, BAHCC1, YLPM1, FBF1, STIM1, AUTS2, TENM4, C10orf88,
SARDH, PRKAG2, SLC39A13, CABP7, FOS, CLNK, FST, SPATA18, BBC3, RACK1, DPP9, IQSEC1, MPDZ, ATG4C, APP, CSDC2, MTMR10, CSTA, SMIM24, RBL2, TNFSF11, ZFYVE21, AVPI1, SAYSD1, COBL,
LHX2, TMC8, AK5, CSPP1, ZNF628, GOLGA4, B4GALT1, SMIM14, SLC2A9, ATG14, TUBA8, MYG1, CTNNA1, EVC2, MSI2, PPP5C, PCSK6, TRAK1, RRBP1, WDR46, ECT2, MAN2B2, RHOF, PITPNM2, AJUBA,
HAGH, LRSAM1, ZNF627, TMBIM6, ZSWIM6, RPLP2, DENND2C, PTK2, DMRTB1, KANSL2, PLK2, FNDC3A, FAM107A, C11orf65, THOC6, SACS, CDKN2B, KCMF1, IFT80, TEX15, DOCK1, CDH20, MID1, STK35, RASA3,
DHDH, DDA1, ADSS1, ADCY10, DGKD, PDCD6IP, TTLL9, CAPN2, AFDN, ERCC1, CRLF2, RBFOX2, TUBB4B, PCDHGB3, MET, KLHL8, PRPF6, C2orf80, LANCL1, TP53BP2, UBE4B, UBA2, SNRPD2, ITGA11, TAMM41,
FGFBP1, SPOCD1, ODF4, SNHG7, ARHGAP26, STOML1, CCNG1, ZNF219, MSH2, NUDT14, SPRYD4, PODN, PYY, BDNF, AMPD2, NMNAT2, ADGRL2, VPS25, FGF12, WHRN, DHX37, XPO7, RAP2B, JPH2, PALM2AKAP2,
URGCP, NUDT15, HMMR, OCIAD1, GLS2, PDCD11, CHST14, CHST15, HR, PCDHGA4, ITPKC, MSRA, ARL6IP4, TRIO, PLEKHG6, PCDHGA3, NDUFS7, PALLD, PLA2G4B, ADCY5, GAP43, EIF5B, VAMP2, MIR24-2, PIR,
SPACA6, NCF2, SEMA5A, JUNB, PML, BCAN, SLC2A1, PCDHGB5, H3C4, KNOP1, SLC38A6, MAPRE3, ADO, IRAK3, ZNF25, CPT1C, UCK2, CNOT10, MROH1, SLC35B2, RFX1, ANXA6, INSYN2A, C19orf53, BOP1,
NTNG2, KIF6, NUDT9, FRA10AC1, TCN2, GATD1, MIF, TADA2A, IFIT2, GHR, WNK4, CTNNA3, COMMD2, IFT43, GJA1, SLC66A3, CMTM6, PCGF3, SH3KBP1, LEO1, BTBD7, MFGE8, ABHD12, INPP5J, CDC34,
MVB12B, CTNNAL1, NSUN7, NFIX, PPEF2, MRPL34, KIF18B, GLIPR2, NOL9, AEN, PROX1, AGA, FBLN5, CCDC167, PRKAR2B, BCL11B, SLC27A3, TCF12, ARL13B, UNC45B, VWA5B2, GRIA1, KCNK4, SLC22A16, ARHGAP22,
AKAP13, TIMM44, CIAO3, TIAM1, NRIP2, HNRNPUL1, OSER1, LRP6, KIAA1755, RANBP3, SAAL1, MRTFA, RARA, KLC1, URB1, RINL, FAM114A1, CLDN6, MGST2, IRAK1BP1, HSPB8, SDCBP, WDR38, GMDS, SAMD8,
LAPTM5, EPAS1, RAMP2, GPC4, SDHAF3, VMP1, AP2B1, MANBAL, MPPED1, ANKK1, USP30, CMTM5, CCDC63, PTPRF, SNX4, FBL, ERP29, NCK2, PRRT3, ANKRD53, MYBPHL, COL9A3, SEC14L1, OLFM1, POMT2,
KCND2, ADAMTS16, PPM1L, PRX, WDR43, FAM53B, NEK6, SCRG1, SLC41A2, GGCX, NECTIN1, ITGB4, JKAMP, METTL27, SCMH1, ELFN1, DYNC1LI1, SDAD1, WDR41, NPAS2, ACP2, CCDC74A, TUBE1, MAP2, ACAD11,
TMEM253, KY, RPS6KA1, HRAS, LRIG2, MMP28, XIRP1, CASQ2, S100A4, SLC43A3, FNDC8, OPRM1, GARS1, POM121, ZNF260, PIEZO1, DMWD, MTSS2, OGT, SLC39A7, IFI35, PAWR, PCDHGA8, NUF2, ALOX12,
LRFN3, KCNN3, CLTC, TMEM150A, FAHD1, ALDH8A1, CAMK4, ARHGAP15, HMBS, PI4K2B, SGCD, DRG1, ARHGAP24, GIPC3, BLCAP, FAM149B1, LOXL4, SCHIP1, FAM120A, EN1, TMEM17, CISH, KPNB1, ADGRB1, MIR34B,
RALGAPA2, CSTF1, NOS2, PUS10, IGHMBP2, DSP, CEP164, GNG7, DISC1, QSOX2, NUTF2, NME2, CAB39, MAPK9, DSTN, NDE1, RAB31, PREPL, NHEJ1, PPY, CD248, EPHA3, DIS3L2, TMEM255A, ANKRD22,
SCAND1, PER1, TNRC18, RTEL1, ASIC2, FYN, MBNL1, MRPL4, ANO1, MPHOSPH10, ACKR3, NCLN, GSG1, VPS26C, TMBIM4, SP1, P3H2, NDUFC2, BICRA, CEL, TXNIP, VKORC1L1, TANGO6, ACSF3, BCL2L1,
PRICKLE2, DR1, BMP5, KCNV2, CTC1, SNX9, CEP131, PHLDB1, TPST1, PRRT2, LTBP2, ETV4, PCGF2, OGFOD2, STPG2, HELB, GPATCH8, DMPK, SMARCA4, PMEPA1, SYN3, DUSP15, UNC5B, SH2B3, CAMSAP3,
ZNF646, MAP4K5, GRAMD1B, CD47, PXN, ERG, TXNRD2, SCN4B, SCN3A, RAP2A, VPS53, TARBP1, PPP3CA, SHISAL2A, H3-3B, MEGF9, SLC6A6, RAPGEF6, EGFR, CCDC85C, PDLIM5, DEF6, TMEM59L, CCDC13, HPRT1,
UBL4B, CXCL11, NDUFS8, ZNF362, TTC7B, FNDC10, ZMAT5, PNKD, COLEC12, SLC9A1, HSPA1B, PAOX, BTRC, UGT1A9, CELF1, DCHS1, H2BC17, RPL31, SMIM7, ZBTB42, FAM20C, RARRES1, CD80, CRIP2, SCTR,
MED12L, PCDHGB1, MTA1, ZC3H12A, CDC23, ATXN2L, CDK9, MPHOSPH9, SPRED1, FRYL, EED, HACD2, PPP1R8, BLOC1S2, PCDHGA7, FOXK1, COL8A2, PRKAR1A, GCOM1, UBTD1, EIF5, SRSF9, ANKS1A, SLC8A3, ATG7,
PTPRR, NTNG1, UGGT1, SEC22C, FAM13B, TRIM32, PIGQ, BCR, SNORD23, ENG, ADAMTSL4, PRRC2B, IL25, CDCP1, NRG3, LATS1, GATC, KLHL12, TCIRG1, LYPD6, PCDHGB4, TRERF1, SETD7, KANK1, FOXO3,
MED4, PRORP, ANXA8, SCAP, GPSM1, ZMIZ1, PCDHGA10, CKAP2, TULP4, KLHL29, REXO4, KSR2, PCDHGB7, EFNA1, GSAP, RAB23, SSBP2, CDKN1A, CSMD1, ADAMTSL1, ECE1, PLCB4, SYNPO, ELF4, GRPEL1,
SUN3, ARHGAP28, NUP54, ASB7, DHX33, MORN1, DCAF4, SEPTIN11, TMEM168, UBE2V2, ANTXRL, SYTL2, ZMAT3, FAM162A, RPGRIP1, BST2, FUZ, NSMAF, REV1, THAP2, TRDMT1, HNRNPL, TRPM2, CRIM1, COMT,
TTLL10, DCLK1, MYO1D, CELSR2, PHC2, ERCC4, PEX6, TOP2B, TMEM53, DLX2, MYOM3, CPPED1, RASA4, PAK4, ELAVL4, UBE2J2, DBH, MTUS1, HSD11B1, SPTBN1, SOCS3, CNTNAP2, ACOT7, CD151, EFS,
ALDH3A2, POGLUT3, H4C4, SMARCD3, MLEC, RNF145, KRT5, MAPKAPK5, KATNIP, MATN3, EDA2R, HBZ, ZNF76, CSRP1, DNAJB2, FAM131A, CMTM7, VSNL1, OCSTAMP, BTG1, KCNQ5, SMG6, BTBD9, ZFYVE28, SIN3A,
TOPORS, IZUMO1R, SCN3B, RDH8, WNT4, ARFGAP3, MUC5AC, TEF, RPP14, CASP14, GOSR2, HSPA1A, IDO2, TRIP4, BRIP1, RNF216, PKP1, TUBD1, GAPVD1, GALNT9, KCNC1, FOXJ1, CLK3, PTP4A1, CDC20,
SERPINF1, LCLAT1, MCL1, GPR132, PIP4K2B, RBMS1, TAFA1, ITGB6, LPIN1, SPC25, JMJD6, METTL24, DRG2, AP3S2, PRDX2, PMM1, VIPR1, CASS4, SLC25A10, STOX2, CSTF2T, SORL1, EXOSC6, PPDPF, MATCAP2,
SERPINB1, PRKCD, UGT1A6, SNCG, PTBP2, HAS1, ARHGEF17, GRHL2, H4C16, SOX5, TWIST2, ARID3A, RP9, ENTREP2, TLL2, RANBP17, RNGTT, RHOD, HS2ST1, MED25, ATP6V1A, SSPN, FKBP6, PIK3R3, CPEB3,
LRRC18, PRMT2IP, CTPS1, CCDC88A, APOBEC1, WWOX, PDE8A, NAA25, RNFT1, PSMB3, ABCA17P, SERBP1, ESRP1, WDTC1, NT5C1A, LRRC56, UVRAG, DSCAML1, PTPN1, ACVR1, RNF157, BANF2, SGSM2, BRD2, DYNC1I1,
SCFD2, SENP7, LHCGR, GORASP2, MYBPC3, PIP5K1C, RABGEF1, ALDH1L1, TLE1, CLIC1, SPIN1, XAF1, SRP68, H2BC6, LZTFL1, FRMD8, OVCA2, CDC14A, TMEM212, ALPK2, DCLK2, ARHGAP23, MFN1, LHFPL3, TTLL5,
GID4, GRIK4, ANTXR2, AKNAD1, LNPEP, YKT6, ANO4, RITA1, PLEKHA6, H2AJ, MBP, CLMN, KRT72, TRMT112, USP24, TRUB1, NCOR2, FKBP8, ZFAT, PCDHGA5, SNX15, CABCOCO1, LRCH1, DPEP3, OPCML,
FES, NR1H3, LARGE1, SPESP1, KIF16B, TP53INP1, CA3, PRMT1, VPS35L, P2RY14, SORCS3, PRKCE, ADPRM, FGGY, EIF2B5, GALNT2, METAP1D, NLE1, MECOM, PACSIN2, RHOA, RIN2, PCDHGA6, TNFSF8, ARVCF,
AXL, PRKCA, HIF3A, RTN4R, CARS1, MTCL2, CARHSP1, GALNT15, CCDC85B, PPP2R5C, STX7, PHF5A, TALDO1, GPC5, SLC23A3, DAGLA, QRFP, CCDC141, ZNF831, KATNBL1, SPIDR, PEPD, AGAP1, FBXW11, GNA11,
SRMS, FIBP, ZNF423, MAP4K3, MIGA1, DBP, ZFAND4, NBEAL2, HNF4G, DOP1A, SIRAL2, CAPZB, ABLIM1, HIC1, CHCHD6, MRPS2, RNPEPL1, MAP4K4, FLOT1, LMNB1, ATP8B4, HCN4, MRPS31, GAL3ST1, PRKG1,
CAPN5, TRMT1L, CANT1, PRKD2, PCDH15, NFIC, KLF12, SLC5A11, RASAL2, DRC12, PDE2A, MRPL33, CIDEB, KLHL20, FOXJ3, HYAL2, NOCT, PLS3, FAS, SEMA3C, TGIF1, RPS7, ACY1, DRC11, NES,
MGMT, SMOC1, EBF1, ESPL1, SHISA4, LAMC3, NF1, ASPSCR1, PA2G4, CLDN4, TVP23A, CALD1, RIPPLY3, PLA2G4A, TUBGCP2, TAX1BP1, WNT7B, TNS1, SDSL, APAF1, HACE1, ARHGEF19, CHCHD4, LDLRAP1, DDIAS,
IFT54, ABHD8, ALDH1A3, RRM1, PPP1R14A, CHLSN, TMEM131L, TEX19, MAPK6, ATXN2, GGTA1P, EFNA4, ERBB3, CDH4, CORO2B, NAA50, SKIC3, GNB4, DNAH9, INTS3, BKGD, TXNL1, SCARNA2, COQ2, TGFBR1,
HDAC4, SLC5A6, SMG9, TOMM20, ASPA, BICDL2, METTL23, UTP20, EGR2, SAP30BP, TUBB6, HPS5, LGR6, TTYH2, PCLO, SYT13, DYTN, SLC12A8, POPDC2, OTUD7A, LDB1, PLD5, CNOT8, SH3BGR, DIPK1B,
SMARCA2, KLHDC7A, FAM168A, EI24, SACK1D, ZNF566, KCNJ4, NHLRC4, EXOSC7, ETS1, MPZL1, VOPP1, ZBTB46, SRR, RPRM, KIF22, PPP1R18, PTPRG, DCBLD1, ROR2, SLC7A1, FAM216A, GRIP1, NNAT, CLCNKB,
LRRFIP1, CNIH3, HIVEP2, ARHGEF10L, SLC25A36, PARP8, SAC3D1, MIR99B, SCRT2, MEAF6, TMUB2, LACC1, MIR25, INTS1, CTIF, ESRRA, DPY19L4, OTUD4, GAS2, MXD1, EIF4G1, CFL1, SCUBE3, SPACA4, TBC1D8,
TBC1D31, HIVEP3, P4HA1, AMOTL1, GAN, TMEM131, IL27RA, CPNE5, FKBP9, UBXN11, LRRC57, ACTN1, DSE, DOK1, SYT2, CHST8, WBP11, SNTB1, RCBTB2, RND3, CCDC86, SNX18, MMP14, ARID5B, TRIB3,
RASGRP3, ZFP64, NF2, CTNNBIP1, HYDIN, SERGEF, S100A5, SIVA1, TSHR, PSTK, DVL3, FARS2, PCDHGA1, SLC4A8, CCDC68, ADPRH, DCDC2, PCDHGA9, MYOG, CROCC, BIRC3, CDK2AP1, MACROH2A2, EFCAB14, MARS2,
FARP2, ITSN1, FSCN2, SIT1, AARS1, INPP4A, FTL, PTPRE, MYH7B, MRPL21, NIPAL4, VPS13C, STK3, GNE, FOXN3, TCF7L2, DNMT3A, MAPKAP1, ZNF750, PPFIA4, SCRN2, PLEKHO2, MRPS14, TMC7, ELL,
TNRC6C, TATDN3, CCIN, VANGL1, CDYL, NELL1, SLC7A14, C2CD3, IQCH, RBM17, C8orf76, SLC33A1, SNAP23, PRSS2, PAX7, NGFR, PLAUR, DST, L3HYPDH, PKD2L1, CHCHD5, GRAMD4, NAA80, TGFBR3, H3C2,
ADAM19, CDH26, WNT9A, MPPE1, FAM228B, STX16, CHRNE, CCDC97, PLXNB2, NKD1, ITGA2B, CUX1, SIX5, MAP2K3, CDK14, TBCD, CTNND2, CRAMP1, PALB2, PCYT2, COL5A2, FOXC1, PAK1IP1, GRIA3, CERS6,
FGF18, CYP4F22, CACNA2D3, FAM181B, IL13RA2, LACTB, ANKRD2, EXT1, CCDC122, CDC16, EPS8L2, ACAN, MYO9B, ITGA9, ASB16, HS3ST6, MIR132, CIMAP1A, COX6B2, SLC37A3, TACC2, GZMM, LIN28B, VAV3, ADAM8,
HRH1, FIGLA, PXDN, R3HCC1L, CACNG6, RGS12, TNFRSF12A, ADCY4, KMT5C, HTRA2, MRPL44, SMURF1, PCARE, ST14, CEBPA, SMTN, RGMA, NLRC5, CTNNBL1, EPN2, ATG2B, SLC39A6, TEKT2, SPOP, LMO1,
OSBPL11, YJU2B, TUT1, TSNAX, CDKAL1, CATSPERZ, HES2, NPAS3, SLC13A3, SLC8B1, HYAL3, SCARB2, HPCAL1, COL2A1, SLC1A3, RAP1GAP2, H2AX, PIM3, RBM47, EZR, HIBADH, PPP2R2B, DERL2, MLH1, RGL2,
ANKS1B, TAC4, PRPF8, ERCC5, TTC28, NLN, FBLN2, CLSTN1, RAD50, EFNA3, ROR1, STK32B, DBNL, CIRBP, SNORA17A, EPS15L1, FHAD1, EFEMP2, SLIRP, RFC2, CCDC9B, HSPA4L, JAG2, GARIN1B, FNDC3B,
TRIM41, FPGS, CEMIP, SH3BGRL3, SNORA17B, MYBL1, CPEB1, RXRB, SPTBN4, PDZD2, NCBP3, POLR3B, ANK1, GPR20, NUP210L, COQ8B, SH2B1, NCOA1, SNAP47, SPATA16, MIX23, ZNF385A, CDC6, STXBP3, GCNT2,
DRAP1, SLC7A4, GDE1, NT5C3B, CADM2, MRI1, TUT4, BET1L, GRHL3, MSH6, TRIM7, ORM1, N4BP2L1, SIRT3, LGALS3BP, TTF1, ABTB1, ATXN1, ZFP28, ATG4A, DGKA, ATP6V0A4, ARHGAP8, TLCD3B, DBN1,
TMEM245, EPB41L3, LIPM, EPB41L1, KLHL38, KIF15, METTL6, TTC4, BACH2, NAALADL1, C11orf52, GTF2I, ICAM1, TMEM222, MAML3, SLC43A2, IDO1, ZMYND8, CEBPB, PARK7, LAPTM4A, PTPN7, PLTP, HINT1, LRRN2,
CLBA1, LRRC17, AREL1, PTPN22, UHMK1, IGDCC4, TMEM192, SNX32, MACO1, ILRUN, MESP2, NCAM1, ADAM22, NPVF, MEA1, GRIP2, PPP1R27, RRAS2, ADRM1, AK1, PTGES, NMT1, RNASEK, UGT1A10, MAZ,
MLLT11, RFTN1, CDH3, PDE7B, WWC1, CSMD3, TIMP3, RNASE13, MRPL14, AP3D1, H3C3, TBCA, HSD17B8, UBE3B, ARL5B, ABL1, GLIS3, MYO5B, PDIA6, RFX7, SETBP1, ADCYAP1R1, SLC38A9, PYM1, SPINT2,
PUM2, LRRC59, ZNF407, PKD1, MYH9, POLR1B, AOPEP, PDCL, CACNA1A, RPL27, MYT1L, ZFP36L1, GPC6, PCDH12, ARSJ, TMEM196, KRT84, MEGF11, RPS19, GFM1, SH3GL3, CUEDC1, RCHY1, CCNF, GTF3C1,
VGLL3, FBXO2, ALG3, RB1, VAMP4, RPTOR, ANO3, SYNGR3, ITGB1, RPS6KA2, CDC42BPG, ZC3H18, MRPL1, MAST4, PTPRVP, SETD4, ARMC1, ANXA1, TEX2, DDX18, MMRN2, CRYGA, GSE1, CCNJL, CABP1,
PTP4A2, POLG, ARNT2, M1AP, CNBP, GFPT1, TNC, PERP, SNTA1, DHRS3, RNF4, ARHGEF3, ADGRD1, TAB2, MAFK, ABHD14B, ZXDC, PTEN, HOXA1, GNAQ, TPGS1, MAGEB18, ATXN7L3, CAMTA1, N4BP1,
MBNL2, LYRM4, CCDC12, KCNQ1, TANC1, EPHA2, ARL8A, NUMBL, CENPT, MCM7, MAP2K1, BRMS1, MSRB3, MAN1C1, KCNN4, RAB1A, BMS1, SZRD1, CALN1, ACTN4, PPP1CC, THRA, TRAFD1, TXNRD1, CHORDC1,
ATP9A, LRP1, PGS1, FAM227A, ADAMTS2, RAB40C, CILP, PTK6, CLCN2, TRAPPC10, PRDM5, NMRAL1, LRRC46, CPED1, PCDHGB2, NCEH1, XTBD1, ADRB2, KLHL21, WSCD2, KCTD10, FAM13C, DNAL1, MFAP4, CACHD1,
PTP4A3, CCDC169, GCC2, OS9, TNFRSF10B, DNAJC9, PTPN14, DPYSL5, CFAP276, LTK, ADGRB3, U2SURP, TRIR, GSKIP, COL1A1, C16orf78, ILK, SLC6A8, MYO10, ATRNL1, ACKR1, MPL, VPS13D, SHC3, MOB3B,
NFE2L2, TIMMDC1, FLNB, SCEL, ANKRD44, ARMH1, DUSP28, RAB21, TP73, CNTN4, CNDP2, KIF21B, NOTCH1, BCAR1, ARRDC4, SLC1A7, RNF169, DCP1A, COL11A2, PHF24, PSD2, MANSC4, ACAP2, TRABD2B, LSG1,
RAB11FIP4, SUPT3H, OSBPL2, AUP1, PAPSS1, WDR35, PTBP1, GGPS1, BTAF1, TMEM43, KCNAB1, MERTK, SCGB1C1, PCNT, FBXW4, EHD4, MED15, NUP210, VEGFA, ARID1A, MASTL, SLC35E4, ADGB, VASN, F11R,
HAUS2, B3GALT4, MAN2C1, GPR146, XAB2, ALK, MRPL52, PCBP3, KIRREL1, RWDD3, CTXN1, NUBP1, KRT7, TTC12, MZB1, SSH2, CTSD, CALM1, MXRA7, MIS18A, BABAM2, MEDAG, BMPER, DAPK1, USP10,
RORA, PCDHGA11, ENC1, PFDN4, ATP8A2, TMEM120B, HYAL1, MUM1, PGAM2, RNF224, BBS9, XRCC3, PDGFA, TMEM214, B3GALNT2, SPTB, RIMS1, RET, TBL3, NUP188, SOHLH2, PREB, NPB, GIPR, HMG20B,
METTL21A, SYNE2, HES1, POLE3, AQP2, LDB3, SMC3, MEGF10, CACYBP, SLC25A3, NKTR, NINJ2, TXLNB, MEG3, ZFHX3, ADRB3, PTPN23, TNRC6B, DLEC1, AFF3, HS3ST1, VWA8, FBXW7, LRMDA, MAP3K20,
MS4A6A, SLC4A11, ARRDC5, PLCG1, ART3, PMAIP1, MMP2, ARHGEF33, TRPV3, PARD6G, PCGF5, RBCK1, P3H4, DDB2, GABPB1, MAGI1, HECW2, LMNA, RNF150, BST1, SNX11, PALS1, SLMAP, MIDEAS, USP29,
NCBP2, AKIRIN1, DELE1, ELMO2, ANAPC4, TMTC3, AGPAT5, NELL2, PDE6D, MGLL, BIRC5, BCL2L11, ECE2, NOD2, STIM2, PSME3IP1, H2BC8, FAM110A, C14orf93, TMEM45B, BFSP2, EIF4G3, RSBN1, PPP2R3A, DAB2IP,
GUCY2GP, FOXP1, TMEM44, SYNDIG1L, DGCR8, RBFOX1, BCL7A, KDM6B, BPTF, SYTL1, NOP9, DENND6B, TCTN1, RXYLT1, MIER2, MIR34C, CHMP6, BIVM, EPHB2, ENTPD6, IMPDH1, NFATC3, TTC38, WDR25, TMC1,
TAF9B, AFG1L, C11orf68, REEP1, PFDN5, CRISPLD2, ZNF536, STAT3, CSF1, HEMK1, ZNF541, ECD, CXCL10, ATF1, DLEU7, DNAI1, PCDHGA12, VGLL4, RNF220, SP7, TSR1, DHX15, NISCH, MTG1, ST3GAL2,
FADD, PDE6G, ADPRS, CNBD2, PDLIM1, STRA6, CDC25A, RIC8A, LAMA2, ABHD1, TRAIP, INSRR, PLEKHM1, CSNK1G1, SLC25A18, PTPRJ, TWSG1, AP2A1, TBC1D16, PSAPL1, SLC8A1, HS3ST3B1, NINJ1, SLFNL1, CHRM3,
TMEM255B, SIRT7, H2AC11, HAGHL, NUP214, FGFBP3, ITPRIPL1, TAF4, ADRA1D, RAPGEF1, CALHM2, UBA7, RALGDS, NAPA, PRODH2, PWWP2A, MRPS35, PDRG1, DYRK3, ZNF511, PLCD3, CMC2, CAMK2D, KIAA1549L, VKORC1,
STK11, RANBP10, PRCP, ENHO, PFKFB4, TEK, TFDP1, GDPD5, ARC, GYPA, ARHGEF28, FRMPD4, TMEM38A, RPS6KB1, PLK3, SNX20, UST, GADD45A, LTBP1, NYX, WDR54, DDR2, ULK1, OBSL1, ATXN10,
ANKMY1, ZNF280D, SLC12A7, NAT14, NIF3L1, STX12, KLRG2, IL21R, DUT, GAREM1, RPS6KA5, GLI3, LIF, DHRS7B, TTC17, CTDP1, PROS1, MIR23A, IFFO2, DZIP1, DPY30, MIXL1, PRXL2C, CUL4A, CTNNA2,
ATRAID, COX6A1, PCLAF, MAD1L1, SIGLEC10, TNFRSF18, SPHK2, JPT2, GLIPR1, FAF1, CLIP2, B4GALNT1, RNPC3, BCKDK, CIMIP2A, POLK, HSPA1L, VTI1A, TTC39A, IL20RB, USE1, SLC26A10P, MAML1, JMJD1C, SRD5A1,
TNKS2, ETHE1, IRF2BP2, RAB15, PSMB7, GPR107, DGLUCY, PAFAH2, SOX6, B3GALT5, DCXR, RFTN2, PGF, COL23A1, PHF20, NOS1, FOSL1, SPAG9, AIRN, PAM, LOXL3, TTBK1, SNUPN, POLE2, PTPA,
MYO1H, PACSIN1, ARHGDIB, CORO7, RBM33, PHYKPL, NGF, CBL, LMOD1, TUFM, RMDN2, LTB4R2, ULK4, MROH7, MIR100, DDC, ATPAF1, GFPT2, SRGAP3, SLC34A3, ORC5, EAF1, DENND2B, OTUB1, GDF3,
GXYLT2, RASD2, NBEA, NREP, MPP2, NIN, MRPL12, IRAG1, ESRRB, PTPRN2, MAPKAPK3, SSBP3, NXN, GBP3, CACNA1G, PHYHD1, KIAA1143, KAT2B, ALAD, ESPN, ABCC6, SERPINE2, BCL3, C2orf68, GNAT2,
ATP6V1E1, SLF2, LMTK2, TMEM143, KLHDC1, FTO, ACSBG2, USP39, COL24A1, ABHD5, ZFAND3, FRMD4A, KCTD1, CD44, MED17, DEPDC7, KANK2, C9orf43, MICAL2, ODAD1, UNC13C, TNS3, CRTC1, SH3BP4, PRSS23,
SLC45A1, DCAF7, MAT2A, CAMK2N2, CERT1, UBC, PPP1R12A, FAM174C, ARID4B, COPS7B, MAMLD1, EMX2, DNAI7, MYO7A, QSER1, MCEE, CDCA4, TRAPPC9, MGAT5, RAB4A, ACKR4, CYP2U1, TCF7L1, ACOX3, PROX2,
FAM78B, ITSN2, CCDC78, ZMYND11, CREB3L2, FAM180A, FZD1, CRYAB, ARHGEF40, IBA57, GOLIM4, KCNMA1, COMMD3, TPST2, FHL2, FHIT, ENY2, HSP90AB1, GSTZ1, DNAJC15, CRELD1, HDAC1, GOLGA8A, WTIP, DYM,
CELF3, ARHGEF15, PGK1, DFFB, TAS1R1, AAAS, ANTXR1, ANO2, COL5A1, MARCHF5, PTMA, TNPO2, NCAPH, AIG1, SEMA6A, WDR36, CCAR1, MUS81, PEX14, STARD13, RRM2, NOS1AP, ITGB5, TNFAIP8, DPH1,
EEF1G, YWHAG, PEAK1, LOX, MAP4, KIFC1, HDGFL3, SNAPC2, GPR155, PRKCH, PNPLA6, ATP6V1D, NDUFB6, CRHR2, PTPRM, PDGFC, EMP3, KRR1, MNAT1, HOXC6, BMAL1, PLXDC2, NTRK1, LRP5, SYNJ2,
PCDHGC4, TRMT5, GFER, HMGCLL1, ARB2A, SERAC1, MTA2, SPINK6, GPN3, ZC3H4, DDX46, RMRP, TMC6, ZCCHC24, NEO1, LRRC20, SNRK, COL26A1, SF3A3, C2orf81, CPSF4, H2AC7, PLEKHG3, SERINC5, UBE2R2,
AEBP2, GLRX3, GLRX2, ERP27, SLC24A3, NAV2, SETD5, RBP7, PTGR3, CUBN, ARL15, TJP2, CORIN, BCL11A, CIC, ERCC8, IKBIP, EPHX4, DDX56, BMP2K, DLG2, EXOC4, S100A6, ZBTB8B, AIF1L,
ELOVL5, CNGA3, ADGRG7, ZSWIM4, BMP7, FABP6, PRPS2, DYRK1A, RBFA, VEGFD, FGD2, PHLDA3, SLC3A1, SEC14L5, PARVA, PKP4, IFT27, NEAT1, SLC23A2, DNM3, ARL16, PITPNM3, SSC5D, RPL18, ZSWIM7,
IER5, DUSP13B, AFAP1L1, HGFAC, RGS3, TBXA2R, NDUFAB1, ASTN2, GALNT10, CFAP410, SELENOM, TRIM47, CCBE1, LENEP, ALDH2, FBXL3, RTKN, FBXO42, INKA2, TEX261, JMJD4, DROSHA, ORAI2, TRIM63, DRC9,
LRIG3, CMIP, GSDMD, KCNH1, USP32, NEK8, ADCY2, RING1, MXD4, BAX, CDIP1, MLF2, MIDN, GPALPP1, VPREB1, ITGA5, CRYBG1, IQGAP2, ATP5MC2, ARAP1, TET1, BMP6, EYA4, MCTP2, MAPK7,
ADORA2B, EDC3, UNC79, DHX16, BCAP31, GFRA1, HPSE, FRMD5, CADM4, NOXO1, ONECUT3, CHST11, MIR125A, FLNA, SLC71A1, NEDD9, HCFC2, FBXO28, NCKAP5, TNIK, PLCH1, NDST3, CACNB3, TJAP1, MRPS16,
ZRSR2, RSU1, MREG, WASHC4, SREBF2, SFSWAP, SEC23A, KRT85, CNNM2, TOX2, PDK4, H1-9P, SAMSN1, ZNF688, ZBTB20, SCX, MTA3, ZNF560, PTER, TRIAP1, GABBR2, SESN2, LRRC30, NPR2, VAT1,
THBS1, SMG7, MIR338, RAD18, SOX30, MAPKBP1, ASAP1, NSL1, OTOG, PLXNA1, NARS2, TSPAN9, JMJD7, H1-5, HS6ST2, TMEM11, BANP, RAB44, PBX4, MYO16, MARK4, FAT1, INKA1, STPG1, CHAF1A,
RASA2, WDFY4, FAM174B, HMG20A, CORO1C, LASP1, AP4S1, CALHM1, SERPINA3, IER3, DDX54, SLC19A2, PGM2L1, HCFC1R1, LIMA1, DDIT4, CD109, INPP5F, DRC3, BNC2, LMTK1, PPARD, ADAMTS14, FBXO34, SORBS1,
THRB, FREM2, LHFPL4, BAHD1, MTRFR, SGCA, APOD, UCP3, CCDC8, ARAP2, ACE2, TTC3, NUAK2, PRRG4, GIPC2, PRKCB, GALNT18, GUCY2EP, PPIL3, SNORD91A, NIBAN2, HSPG2, HUS1, EPHA4, PPHLN1,
LOC102723545, OLFM3, PEX3, ADK, NANS, NSUN3, WNT5A, UBXN6, SRGAP1, MCRIP1, CADM3, JUP, TUBB, ME3, RXRA, SPSB1, OCA2, XKR9, MKLN1, TNPO3, EIF4EBP1, DNAJB5, GORAB, TRIM62, DYNLT4,
C2CD2, F8A1, GEMIN5, PRPF18, TMEM184A, RERE, KAT7, SERTAD1, USP2, GASK1B, CTSW, DCUN1D3, DNAJB4, DQX1, MPRIP, MYO5A, TSFM, HSPA4, WDFY2, OR10AD1, DYNC2I2, TRIP12, ABTB3, GYS1, MDM4,
SYNGR1, ACOX1, QPCTL, BMPR2, PHTF1, TUSC2, LAMC2, ARHGEF12, FAM229B, RFX8, MDM2, ANO10, GREB1, ACBD4, BMI1, SHROOM4, STRA13, NUCKS1, IFIT3, CDH13, BTG2, ETL4, NMD3, HS1BP3, ANG,
TSNAXIP1, NSD3, PXK, SND1, PRELID2, RFLNA, TAB1, GATB, ABHD14A, LYRM7, DRC10, RBKS, KDM2B, TRIM17, FNTB, ST6GALNAC3, DDIT4L, ACER3, ATP5MF, NEUROD1, ANO8, C19orf47, NMNAT1, SMIM15, SPATA45,
AVIL, DMRTC2, CDH11, KLHL42, OPN4, KLHDC3, C15orf61, TOB2, ADD1, SFMBT1, NDEL1, COPS6, RAD51B, AURKA, ADD3, UBTD2, PPCDC, CYP26B1, KCNIP1, FER, CFAP20DC, SAA3P, MFSD12, TXNL4A, SEPHS2,
VAPB, TGFB2, AHNAK, RAC3, DLGAP4, POPDC1, LRRC45, LLPH, SMPD4, RLIG1, GDF15, SGCB, KLHL26, DLG5, PPP3R1, SUSD6, MIR27A, RUNX1, UBE2D3, NHS, FAAP100, LRRTM3, SFI1, HSPB2, GLIS1,
TMPRSS11E, EHD2, HAPLN3, DPAGT1, TSKU, CREB5, PFAS, GAMT, PDE3A, ANKRD6, THAP6, CLCNKA, TNPO1, GNG12, MLLT3, ST13, LPAR6, PTPRN, TRAF4, CPZ, FBXO46, FGF14, SCML4, PVT1, ITPKA,
SLC25A22, POLR1G, IL17RD, GLI2, TSHZ2, CWC25, THBS4, GAS6, GABPB2, DCTN1, SLC25A17, GNA13, SS18L2, PINX1, AHDC1, METRN, ARIH1, TAF10, ARHGAP35, PPP4R2, DACT3, GNA15, PDS5A, FBXL13, ELF1,
UBAC1, PIERCE1, VPS41, NSMCE2, ERICH1, BDKRB1, ST3GAL3, TAFA2, NEK9, ANK3, OSBPL3, SNTG2, DYSF, PCDHGC5, KAT6B, NDUFA11, ZNF471, LOC101929469, AMN1, RIN1, PALM3, FBXW9, MSH5, ZBTB7B, USP28,
GRAP2, LRPPRC, GTSE1, EIF3L, ARHGAP11A, NFIA, CASZ1, MIR93, MED18, SPRING1, JAG1, WRAP53, INPP5B, IMPA2, NOD1, KRT82, SRC, ARID1B, MYO1G, TXNDC2, P2RY6, NUDT2, ASAP3, RRP15, GDNF,
EVA1C, MICU1, MAU2, S1PR3, ELMO1, EPHX1, LRRC1, H2BP2, LRRC7, CACTIN, PHF2, PRKRIP1, TSHZ1, ABHD6, COLQ, GPR176, PPP2R5D, FAM3C, CCDC107, KIF27, DHX35, ARCN1, BHLHE41, MTHFD1, SH3RF3,
TDRD5, FAM78A, INF2, TMED4, ZC2HC1C, NPRL3, KLF7, LOC100652824, CAMKK1, RNF185, KRT74, CLPB, CUL7, ZNF608, ANGPTL2, CASKIN2, CBFB, TMEM278, NR4A1, DNAH2, PVALB, SYNE1, SSU72, THAP11, NME9,
KIF13A, NEU3, MACROD1, CELF5, SAG, BCL2L12, LRRC8A, PPIA, ELP2, FOXP2, ERGIC1, CRYZL1, DGKH, PLEK2, ZKSCAN8, COL18A1, MS4A2, LRTM1, PIGZ, KCTD11, BOD1, DOCK10, RDH16, TACO1, ARHGAP10,
COL4A5, LEPR, SORCS2, CEP290, LRRC8C, TIPIN, FARP1, CANX, ROBO1, NOP53, MINK1, HIVEP1, MIR493, PIAS1, RALGPS1, SMYD4, NLK, TSPAN4, RBMS3, PEBP4, DIP2B, NKAIN3, AFF1, CFLAR, PCDHGA2,
THAP1, HOXC5, PIDD1, ILKAP, STAM, NME1, HTR7
